Organism: Homo sapiens
Source: Harmonizome dataset GO Biological Process Annotations 2015
Set type: biological process

Genes (533):
A1CF, ACIN1, ADAR, ADARB1, ADARB2, AFF2, AGO1, AGO2, AGO3, AGO4, AHCYL1, AICDA, AKAP17A, ALKBH5, ALYREF, APLP1, APOBEC1, APOBEC2, APOBEC4, APP, AQR, ARL6IP4, ATM, BCAS2, BRDT,
BUD13, BUD31, C1QBP, CACTIN, CASC3, CCAR1, CCAR2, CCNH, CD2BP2, CDC40, CDC5L, CDC73, CDK12, CDK13, CDK7, CEBPG, CELF1, CELF2, CELF3, CELF4, CELF5, CELF6, CIRSR, CLASRP, CLP1,
CMTR1, CMTR2, CNOT1, CNOT10, CNOT11, CNOT12, CNOT2, CNOT3, CNOT4, CNOT6, CNOT6L, CNOT7, CNOT8, CNOT9, CPEB1, CPSF1, CPSF2, CPSF3, CPSF4, CPSF6, CPSF7, CRNKL1, CSDC2, CSDE1, CSTF1,
CSTF2, CSTF2T, CSTF3, CTIF, CTNNBL1, CWC15, CWC22, CWC27, DBR1, DCP1A, DCP1B, DCP2, DCPS, DDX23, DDX39A, DDX39B, DDX41, DDX46, DDX47, DDX5, DDX6, DHX15, DHX16, DHX32, DHX34,
DHX35, DHX38, DHX8, DHX9, DIS3, DIS3L, DIS3L2, DKC1, DNAJB11, DNAJC8, DQX1, DXO, EDC3, EDC4, EFTUD2, EIF3E, EIF4A1, EIF4A2, EIF4A3, EIF4B, EIF4E, EIF4G1, ELAVL4, ERCC2, ERCC3,
ERI1, ERN1, ERN2, ESRP1, ESRP2, ESS2, ETF1, EXOSC1, EXOSC10, EXOSC2, EXOSC3, EXOSC4, EXOSC5, EXOSC6, EXOSC7, EXOSC8, EXOSC9, FIP1L1, FRG1, FUS, GEMIN2, GEMIN5, GEMIN6, GEMIN7, GPATCH1,
GRSF1, GSPT1, GSPT2, GTF2F1, GTF2F2, GTF2H1, GTF2H3, GTF2H4, H2AB1, HNRNPA0, HNRNPA1, HNRNPA1L2, HNRNPA2B1, HNRNPA3, HNRNPC, HNRNPD, HNRNPF, HNRNPH1, HNRNPH2, HNRNPH3, HNRNPK, HNRNPL, HNRNPLL, HNRNPM, HNRNPR,
HNRNPU, HNRNPUL1, HSPA8, IWS1, JMJD6, KHDRBS1, KHSRP, KIN, LEO1, LGALS3, LSM1, LSM10, LSM11, LSM2, LSM3, LSM4, LSM5, LSM6, LSM7, LSM8, MAGOH, MAGOHB, MBNL1, MBNL2, MBNL3,
METTL14, METTL3, MLH1, MNAT1, MOV10, MTPAP, MTREX, NANOS2, NBAS, NCBP1, NCBP2, NOCT, NONO, NOVA1, NSRP1, NUDT16, NUDT21, PABPC1, PABPC1L, PABPC3, PABPN1, PAF1, PAIP1, PAN2, PAN3,
PAPOLA, PAPOLB, PAPOLG, PARN, PATL1, PCBP1, PCBP2, PCBP3, PCF11, PDCD11, PDE12, PELO, PHF5A, PHRF1, PLRG1, PNN, PNPT1, PNRC2, POLR2A, POLR2B, POLR2C, POLR2D, POLR2E, POLR2F, POLR2G,
POLR2H, POLR2I, POLR2J, POLR2K, POLR2L, POP4, PPARGC1A, PPIE, PPIH, PPIL1, PPIL3, PPP1R8, PPP2CA, PPP2R1A, PPP2R2A, PPP4R2, PPWD1, PQBP1, PRP4K, PRPF18, PRPF19, PRPF3, PRPF31, PRPF38A, PRPF38B,
PRPF39, PRPF4, PRPF40A, PRPF40B, PRPF6, PRPF8, PTBP1, PTBP3, PTCD2, PUF60, PYM1, QKI, RALY, RAMAC, RBFOX1, RBFOX2, RBFOX3, RBM10, RBM11, RBM15B, RBM17, RBM20, RBM22, RBM23, RBM25,
RBM26, RBM27, RBM28, RBM38, RBM39, RBM4, RBM4B, RBM5, RBM8A, RBMX, RBMY1A1, RBMY1B, RBMY1D, RBMY1E, RC3H1, RNASE4, RNASEL, RNGTT, RNH1, RNMT, RNPC3, RNPS1, RPL10, RPL10A, RPL11,
RPL12, RPL13, RPL13A, RPL14, RPL15, RPL18, RPL18A, RPL19, RPL21, RPL22, RPL23, RPL23A, RPL24, RPL26, RPL26L1, RPL27, RPL27A, RPL28, RPL29, RPL3, RPL30, RPL31, RPL32, RPL34, RPL35,
RPL35A, RPL36, RPL36A, RPL37, RPL37A, RPL38, RPL39, RPL3L, RPL4, RPL41, RPL5, RPL6, RPL7, RPL7A, RPL8, RPL9, RPLP0, RPLP1, RPLP2, RPS10, RPS11, RPS12, RPS13, RPS14, RPS15,
RPS15A, RPS16, RPS17, RPS18, RPS19, RPS2, RPS20, RPS21, RPS23, RPS24, RPS25, RPS27, RPS27A, RPS28, RPS29, RPS3, RPS3A, RPS4X, RPS4Y1, RPS5, RPS6, RPS7, RPS8, RPS9, RPSA,
RSRC1, SAP18, SART1, SART3, SCAF1, SCAF11, SCAF8, SF1, SF3A1, SF3A2, SF3A3, SF3B1, SF3B2, SF3B3, SF3B4, SF3B5, SF3B6, SFPQ, SFSWAP, SLBP, SLU7, SMC1A, SMG1, SMG5, SMG6,
SMG7, SMG8, SMG9, SMNDC1, SNRNP200, SNRNP25, SNRNP27, SNRNP35, SNRNP40, SNRNP48, SNRNP70, SNRPA, SNRPA1, SNRPB, SNRPB2, SNRPC, SNRPD1, SNRPD2, SNRPD3, SNRPE, SNRPF, SNRPG, SNU13, SNW1, SON,
SREK1, SREK1IP1, SRPK1, SRRM1, SRRM2, SRRM4, SRSF1, SRSF10, SRSF11, SRSF2, SRSF3, SRSF4, SRSF5, SRSF6, SRSF7, SRSF8, SRSF9, SSB, SSU72, SUGP1, SUGP2, SUPT5H, SUPT6H, SUPV3L1, SYF2,
SYMPK, SYNCRIP, TARDBP, TENT2, TENT4B, TFIP11, THOC1, THOC2, THOC3, THOC5, THOC6, THOC7, THRAP3, TRA2A, TRA2B, TSEN15, TSEN2, TSEN34, TSEN54, TTF2, TUT1, TUT4, TUT7, TXNL4A, U2AF1L4,
U2AF2, UBA52, UBL5, UPF1, UPF2, UPF3A, UPF3B, USB1, USP39, USP49, VIRMA, WBP11, WBP4, WDR33, WDR83, WTAP, XAB2, XRN1, XRN2, YBX1, ZC3H3, ZCCHC8, ZCRB1, ZFP36, ZFP36L1,
ZFP36L2, ZHX2, ZMAT5, ZNF326, ZNF473, ZPR1, ZRANB2, ZRSR2

Gene list: mrna metabolic process
The chemical reactions and pathways involving mRNA, messenger RNA, which is responsible for carrying the coded genetic 'message', transcribed from DNA, to sites of protein assembly at the ribosomes. (Gene Ontology, GO_0016071)
Link: http://amigo.geneontology.org/amigo/term/GO:0016071
